Organism: Schizosaccharomyces pombe
Source: PomBase single-locus phenotype annotations

Genes whose perturbation gives this phenotype (3):
- pik1 (1-phosphatidylinositol 4-kinase Pik1): pik1+ (wild_type, Ectopic, microscopy) PMID:39540318
- cfr1 (CHS5-like protein Cfr1): cfr1delta (deletion, microscopy) PMID:39540318
- bch1 (ChAPs family protein): bch1delta (deletion, microscopy) PMID:39540318

Phenotype: increased phosphatidylinositol-4-phosphate level in the Golgi
A cell phenotype observed in the vegetative growth phase of the life cycle in which the amount of phosphatidylinositol-4-phosphate measured in the Golgi is higher than normal.
Identifier: FYPO:0008375
Parent terms: is a increased cellular phosphoinositide level
